Phenotype: failure of bone resorption
Species: Mus musculus
Database: Mouse Genome Informatics, Mammalian Phenotype annotations of single-gene genotypes
Description: inability to degrade the organic and inorganic phases of bone by absorption, usually by the abnormal function or by absence of osteoclasts
Identifier: MP:0000064
Parent terms: is a abnormal bone resorption

Genes whose perturbation gives this phenotype (5):
- Cnmd (chondromodulin): Cnmd<tm1Ska>/Cnmd<tm1Ska> PMID:12509461
- Col1a1 (collagen, type I, alpha 1): Col1a1<tm1Jae>/Col1a1<tm1Jae> PMID:12933685
- Csf1r (colony stimulating factor 1 receptor): Csf1r<tm1Ers>/Csf1r<tm1Ers> PMID:11756160
- Ostm1 (osteopetrosis associated transmembrane protein 1): Ostm1<gl>/Ostm1<gl> PMID:1155801
- Tcirg1 (T cell, immune regulator 1, ATPase, H+ transporting, lysosomal V0 protein A3): Tcirg1<oc>/Tcirg1<oc> PMID:3976544; Tcirg1<oc>/Tcirg1<oc>
